Histiocytosis haematophagic
Homo sapiens, Enrichr library DisGeNET

Set type: genes associated with a disease
Resource: https://www.disgenet.org

Genes (21):
- CD163 (CD163 molecule)
- CD1A (CD1a molecule)
- DCAF7 (DDB1 and CUL4 associated factor 7)
- F2RL1 (F2R like trypsin receptor 1)
- GZMB (granzyme B)
- HMOX1 (heme oxygenase 1)
- IFNG (interferon gamma)
- IL12RB1 (interleukin 12 receptor subunit beta 1)
- IL18 (interleukin 18)
- IL18BP (interleukin 18 binding protein)
- KRT20 (keratin 20)
- MS4A1 (membrane spanning 4-domains A1)
- NCAM1 (neural cell adhesion molecule 1)
- NOS1 (nitric oxide synthase 1)
- NOS2 (nitric oxide synthase 2)
- PRF1 (perforin 1)
- RAB27A (RAB27A, member RAS oncogene family)
- SH2D1A (SH2 domain containing 1A)
- SLC7A7 (solute carrier family 7 member 7)
- STXBP2 (syntaxin binding protein 2)
- UNC13D (unc-13 homolog D)
